Organism: Mus musculus
Source: miEAA, GO Annotations indirect mature

microRNAs (2):
mmu-miR-149-5p, mmu-miR-24-3p

microRNA set: T cell differentiation involved in immune response (GO:0002292)
